NR0B1 (nuclear receptor subfamily 0 group B member 1)
Homo sapiens, DoRothEA, low-confidence levels D and E

Confidence scale: A (highest, curated) to E (lowest, predicted from motifs or co-expression)

Confidence D, negative mode of regulation (8):
AMH, CAMP, CYP17A1, CYP19A1, ESRRG, NR1H4, NR5A1, STAR

Confidence D, positive mode of regulation (2):
PBX1, NOS1
